centriole-centriole cohesion
Drosophila melanogaster, Gene Ontology annotations

The cell cycle process in which the two centrioles within a centrosome remain tightly paired.

Identifier: GO:0010457
Parent terms: is a cell cycle process; part of centrosome cycle
Aspect: biological process
Evidence codes: IBA biological aspect of ancestor; IDA direct assay; IMP mutant phenotype

Genes annotated directly (4):
- ana2 (anastral spindle 2): involved in, IDA PMID:21145506
- ana3 (anastral spindle 3): involved in, IMP PMID:19948479; IBA
- gammaTub23C (gamma-Tubulin at 23C): involved in, IDA PMID:15479719
- Sas-6 (Spindle assembly abnormal 6): involved in, IDA PMID:21145506
